blastocyst formation
Macaca mulatta, Gene Ontology annotations

The initial formation of a blastocyst from a solid ball of cells known as a morula.

Identifier: GO:0001825
Parent terms: is a anatomical structure formation involved in morphogenesis; part of blastocyst development
Child terms with annotated genes: inner cell mass cell differentiation (1); trophectodermal cell differentiation (4)
Aspect: biological process
Evidence codes: IEA electronic annotation

Genes annotated directly (2):
- FURIN (furin, paired basic amino acid cleaving enzyme): involved in, IEA
- ZP3 (zona pellucida glycoprotein 3): involved in, IEA

Further genes annotated to more specific terms (5):
CNOT1 CNOT2 CNOT3 HAND1 TFAP2C
